microRNA set: induction of positive chemotaxis (GO:0050930)
Species: Rattus norvegicus
Database: miEAA, GO Annotations indirect mature

microRNAs (5):
- rno-miR-141-3p
- rno-miR-150-5p
- rno-miR-203a-3p
- rno-miR-29a-3p
- rno-miR-29b-3p
